Oryctolagus cuniculus: curated Gene Ontology annotations (part 4 of 15)
Source: UniProt-GOA
Evidence codes: EXP inferred from experiment; IC inferred by curator; IDA direct assay; IMP mutant phenotype; IPI physical interaction; ISS sequence or structural similarity; NAS non-traceable author statement; ND no data; TAS traceable author statement

organelle membrane (cellular component, GO:0031090)
- RYR1: located in, IDA PMID:25517095; located in, IDA PMID:27468892

other organism cell membrane (cellular component, GO:0044218)
- C9: is active in, ISS
- C8B: is active in, ISS
- C8A: is active in, ISS

outer dense plaque of desmosome (cellular component, GO:0090636)
- ACTN1: located in, ISS

pICln-Sm protein complex (cellular component, GO:0034715)
- CLNS1A: part of, ISS

pentameric IgM immunoglobulin complex (cellular component, GO:0071756)
- JCHAIN: part of, ISS

perikaryon (cellular component, GO:0043204)
- NPPA: located in, ISS
- KCNB1: located in, ISS
- KCNB2: located in, ISS
- SLC2A3: located in, ISS
- CACNA1C: located in, ISS
- SCN1B (Sodium channel regulatory subunit beta-1): located in, ISS
- KCND2: located in, ISS
- RACK1: located in, ISS
- APP: located in, ISS
- KCNK1: located in, ISS
- KCNA2: located in, ISS

perinuclear endoplasmic reticulum lumen (cellular component, GO:0099020)
- CLU: located in, ISS

perinuclear region of cytoplasm (cellular component, GO:0048471)
- MAGI2: located in, ISS
- MT3: located in, ISS
- OSBP: located in, ISS
- PDE2A: located in, ISS
- NPC1: located in, ISS
- CD34: located in, ISS
- Q2TIL1: located in, ISS
- Q2LDA4: located in, ISS
- PTPRM: located in, ISS
- PKP4: located in, ISS
- EIF4E: located in, ISS
- PLN: located in, IDA PMID:16432188
- APOD: located in, ISS
- RAD51: located in, ISS
- TPD52: located in, ISS
- CLU: located in, ISS
- ADCY10: located in, ISS
- EIF4A1: located in, ISS
- AANAT (Serotonin N-acetyltransferase): located in, ISS
- HYAL2: located in, ISS
- PRKCG: located in, ISS
- CAV2: located in, ISS PMID:18081315
- PRKCE: located in, ISS
- ATP2A1: located in, IDA PMID:12585965
- PRKCA: located in, ISS
- MLC1: located in, ISS

peroxisomal matrix (cellular component, GO:0005782)
- SCP2: located in, ISS
- DAO: located in, ISS

peroxisomal membrane (cellular component, GO:0005778)
- PNPLA8: located in, ISS
- HMGCR: located in, ISS
- SLC25A24: located in, EXP PMID:9238007
- GNPAT (Dihydroxyacetone phosphate acyltransferase): located in, ISS

peroxisome (cellular component, GO:0005777)
- SCP2: located in, ISS
- AGXT (Alanine--glyoxylate aminotransferase): located in, ISS
- DHRS4: located in, ISS
- DAO: located in, ISS
- PNPLA8: located in, ISS
- ACOX2 (Peroxisomal acyl-coenzyme A oxidase 2): located in, ISS
- GNPAT: located in, IDA PMID:9459311

phagocytic cup (cellular component, GO:0001891)
- AIF1: located in, ISS

phagocytic vesicle (cellular component, GO:0045335)
- RAB11A: located in, ISS
- RAB7A: located in, ISS

phosphorylase kinase complex (cellular component, GO:0005964)
- PHKG1 (Phosphorylase b kinase gamma catalytic chain, skeletal muscle/heart isoform): part of, IDA PMID:4349654
- PHKA1 (Phosphorylase b kinase regulatory subunit alpha, skeletal muscle isoform): part of, IDA PMID:4349654
- PHKB (Phosphorylase b kinase regulatory subunit beta): part of, IDA PMID:4349654

photoreceptor disc membrane (cellular component, GO:0097381)
- RHO: located in, ISS

photoreceptor inner segment (cellular component, GO:0001917)
- SNAP25: located in, ISS
- SLC2A1: located in, ISS

photoreceptor inner segment membrane (cellular component, GO:0060342)
- RHO: located in, ISS

photoreceptor outer segment (cellular component, GO:0001750)
- OPN1MW (Medium-wave-sensitive opsin 1): located in, ISS

photoreceptor outer segment membrane (cellular component, GO:0042622)
- RHO: located in, ISS

pi-body (cellular component, GO:0071546)
- ASZ1 (Ankyrin repeat, SAM and basic leucine zipper domain-containing protein 1): located in, ISS

plasma membrane (cellular component, GO:0005886)
- KCND1 (A-type voltage-gated potassium channel KCND1): located in, ISS
- MAGI2: located in, ISS
- AQP2: located in, ISS
- CACNA2D1: located in, ISS
- SLC6A8: located in, ISS
- CD80 (T-lymphocyte activation antigen CD80): located in, ISS
- PRKCA: located in, ISS
- CD63: located in, ISS
- ALCAM: located in, ISS
- TMED10: located in, ISS
- ITGB8: located in, ISS
- S100A9: located in, ISS
- CD86 (T-lymphocyte activation antigen CD86): located in, ISS
- TREH: located in, EXP PMID:1697585; located in, TAS
- SOD1: colocalizes with, ISS
- UBE2B: located in, ISS
- LIPH: located in, ISS
- SLC6A12: located in, ISS
- ABCB11: located in, IMP PMID:24643070; located in, ISS
- SELE (E-selectin): located in, ISS
- CCKBR (Gastrin/cholecystokinin type B receptor): located in, ISS
- ATP4B: located in, IDA PMID:7762614; located in, EXP PMID:10722662
- KCNQ1: located in, ISS
- PDE2A: located in, IDA PMID:19252089; located in, ISS
- PODXL: located in, ISS
- MIP: located in, ISS
- CACNA1S: located in, IDA PMID:27621462
- SLC4A4: located in, EXP PMID:23324180; located in, IDA PMID:23324180
- PRKCZ: located in, ISS
- DAG1: located in, ISS; located in, TAS
- ZP3: located in, EXP PMID:22842159; located in, ISS
- CYBA: located in, ISS
- FLCN: located in, ISS
- PLP1 (Myelin proteolipid protein): located in, ISS
- ICAM5 (Intercellular adhesion molecule 5): located in, ISS
- CACNA1A (Voltage-dependent P/Q-type calcium channel subunit alpha-1A): located in, IDA PMID:1849233; located in, ISS
- JPH2: located in, ISS
- NPC1: located in, ISS
- GNB5: located in, ISS
- KCNB1: located in, ISS
- CD34: located in, ISS
- KCNB2: located in, ISS
- MMP14: located in, ISS
- KCNS3 (Delayed-rectifier potassium channel regulatory subunit KCNS3): located in, ISS
- CALCR (Calcitonin receptor): located in, IDA PMID:8940110; located in, ISS
- C9: located in, ISS
- Trpv1: located in, EXP PMID:14996838; located in, EXP PMID:11035011; located in, ISS
- OGT: located in, ISS
- ACE: located in, ISS; is active in, ISS
- ADRA1A: located in, ISS
- HTR1D (5-hydroxytryptamine receptor 1D): located in, EXP PMID:8543023; located in, EXP PMID:8878052; located in, ISS
- CAPN1: located in, ISS
- RHBG: located in, ISS
- SCTR: located in, ISS
- CDK14: located in, ISS
- SLC7A8: located in, ISS
- SLC2A3: located in, ISS
- SLC9A3: located in, EXP PMID:16540524; located in, ISS
- P4HB: located in, ISS
- SLC47A2: located in, ISS
- C5AR1: located in, EXP PMID:10510441
- SLC15A2: located in, ISS
- PKP4: located in, ISS
- DPEP1: located in, ISS
- SLC1A5: located in, EXP PMID:9227483; located in, ISS
- ANPEP (Aminopeptidase N): located in, ISS; located in, TAS
- ATP1B1: located in, ISS
- CACNG1: located in, IDA PMID:27580036
- PLCG2 (1-phosphatidylinositol 4,5-bisphosphate phosphodiesterase gamma): located in, ISS
- SLC34A1: located in, ISS
- Trpv5: located in, IDA PMID:29323279; located in, EXP PMID:12574114; located in, EXP PMID:11035011
- BDKRB2 (B2 bradykinin receptor): located in, ISS
- TACR3 (Neuromedin-K receptor): located in, ISS
- CACNA1C: located in, IDA PMID:8232554; located in, IDA PMID:22928916; located in, IDA PMID:17525370
- HCN4 (Potassium/sodium hyperpolarization-activated cyclic nucleotide-gated channel 4): located in, EXP PMID:10212270; located in, ISS
- KCNK2 (Potassium channel domain-containing protein): located in, ISS
- MME: located in, ISS
- BDKRB1 (B1 bradykinin receptor): located in, ISS
- AOC1: located in, ISS
- SLC3A2: located in, EXP PMID:16125134; located in, ISS
- CX3CR1 (CX3C chemokine receptor 1): located in, ISS
- PIGR: located in, ISS
- CAPN3: located in, ISS
- RHO: located in, ISS
- ROCK1: located in, ISS
- MYO1B: located in, ISS
- PLA2R1 (Secretory phospholipase A2 receptor): located in, ISS
- SLC47A1: located in, IDA PMID:17442726
- KCNA5 (Potassium voltage-gated channel subfamily A member 5): located in, EXP PMID:7556635; located in, ISS
- ADCY5: located in, ISS
- ZP4: located in, EXP PMID:22842159
- SLC22A7: located in, ISS
- CD1B: located in, ISS
- CD38: located in, IDA PMID:10477767
- SCN1B: located in, ISS
- HPN: located in, ISS
- CD247: located in, ISS
- SLC9A1: located in, ISS
- CKB: located in, ISS
- KCNH2 (Voltage-gated inwardly rectifying potassium channel KCNH2): located in, ISS
- GPBAR1 (G protein-coupled bile acid receptor 1): located in, ISS
- BSG: located in, ISS
- SLC7A9: located in, ISS
- ACTB: located in, ISS
- IGF1R (Tyrosine-protein kinase receptor): located in, ISS
- ADORA3 (Adenosine receptor A3): located in, ISS
- CAV1: located in, ISS
- RAMP2: colocalizes with, ISS
- SORL1: located in, ISS; is active in, ISS
- CA4 (Carbonic anhydrase 4): located in, ISS
- KCND2: located in, ISS
- PTPRO: located in, ISS
- SLC4A3 (Anion exchange protein 3): located in, ISS
- SLC5A11: located in, ISS
- CD4 (T-cell surface glycoprotein CD4): located in, ISS
- CCR5: located in, ISS
- NPHS1 (Renal glomerulus-specific cell adhesion receptor): located in, ISS
- HSP90AB1: located in, ISS
- ATP1A1: located in, ISS; is active in, ISS
- OPN1MW: located in, ISS
- RAC1 (small monomeric GTPase): part of, IDA PMID:12885773
- KCNMA1: located in, EXP PMID:12438308
- RACK1: located in, ISS
- FCGR3B (Low affinity immunoglobulin gamma Fc region receptor III-B): located in, ISS
- CTLA4 (Cytotoxic T-lymphocyte protein 4): located in, ISS
- HSP90AA1: located in, ISS
- EZR: located in, ISS
- CLIC1: located in, ISS
- EDNRB (Endothelin receptor type B): located in, ISS
- DIO1: located in, ISS
- SLC2A5: located in, EXP PMID:7980458; located in, ISS
- CD14: located in, EXP PMID:1375269
- APP: located in, ISS
- LYPLA1: located in, ISS
- HCN1: located in, ISS
- SLC12A4: located in, IDA PMID:10347194; located in, EXP PMID:8663127
- GJA1: located in, ISS
- CLCN5: located in, ISS
- GHR: located in, EXP PMID:12403792; located in, TAS
- CFTR: located in, ISS
- CACNB1: located in, ISS
- ATP2B1: located in, ISS
- TRPC5 (Short transient receptor potential channel 5): located in, ISS
- ADCY10: located in, ISS
- CD59: located in, ISS; is active in, ISS
- KCNE2: located in, ISS
- HTR1B (5-hydroxytryptamine receptor 1B): located in, ISS
- EIF4A1: located in, ISS
- KCNE1: located in, ISS
- SLC12A7 (Solute carrier family 12 member 7): located in, EXP PMID:12709395
- KCNK1: located in, ISS
- PRNP: located in, ISS
- CA2: located in, ISS
- KCNJ2: located in, ISS
- PPP5C: located in, ISS
- KCNA2: located in, EXP PMID:11717161; located in, EXP PMID:19389710; located in, ISS
- CLCN2: located in, ISS
- ZP1: located in, ISS
- ZP2: located in, ISS
- RAB11A: located in, ISS
- RHCG: located in, ISS
- SLC22A6: located in, ISS
- HYAL2: located in, ISS
- SCNN1A: located in, ISS
- SNAP25: located in, ISS
- KCND3 (A-type voltage-gated potassium channel KCND3): located in, ISS
- SLC7A5: located in, EXP PMID:16125134; located in, EXP PMID:12614332; located in, ISS
- PXN (Paxillin): located in, ISS
- PRKCG: located in, ISS
- CD3E (T-cell surface glycoprotein CD3 epsilon chain): located in, ISS
- SLC5A6: located in, ISS
- GRM6: located in, ISS
- PLA2G2A: located in, ISS
- AGTR1 (Type-1 angiotensin II receptor): located in, ISS
- Q28613: located in, ISS
- CD28 (T-cell-specific surface glycoprotein CD28): located in, ISS
- Q6X973 (Guanine nucleotide-binding protein G(s) subunit alpha): located in, TAS
- SCNN1G: located in, ISS
- ANXA1: located in, ISS
- SLC28A1: located in, IDA PMID:11028933
- PRKCE: located in, ISS
- CXADR: located in, ISS
- ACP3: located in, ISS (part of growth cone; part of spinal cord; part of sensory neuron of dorsal root ganglion; part of pain receptor cell)
- TRPC1 (Short transient receptor potential channel 1): located in, ISS
- EEF1A1: located in, ISS
- NOD2: located in, ISS
- LDLR: located in, EXP PMID:3010466
- SCN9A: located in, ISS
- CTNNA1: located in, ISS
- ATP4A (Potassium-transporting ATPase alpha chain 1): located in, EXP PMID:10722662
- ADRA2B: located in, ISS
- FPR1 (N-formyl peptide receptor 1): located in, EXP PMID:8432984
- SLC4A2: located in, EXP PMID:1415547
- MLC1: located in, ISS
- TACR2 (Substance-K receptor): located in, ISS
- KCNAB1: located in, ISS
- SCNN1B: located in, ISS
- VDAC1: located in, ISS
- TGM1: located in, ISS
- MTMR1: located in, ISS
- SLC2A1: located in, ISS
- ACAP2: located in, ISS
- CLCN3: located in, ISS
- PTGER3 (Prostaglandin E2 receptor EP3 subtype): located in, ISS
- PDZK1: located in, ISS
- CA12: located in, ISS
- ALOX15: located in, ISS
- FCGR3A (Low affinity immunoglobulin gamma Fc region receptor III-A): located in, ISS
- SLC1A1: located in, EXP PMID:1280334; located in, ISS

plasma membrane raft (cellular component, GO:0044853)
- KCND2: located in, ISS
- CAV2: located in, ISS PMID:15569306

platelet alpha granule (cellular component, GO:0031091)
- FGB: located in, ISS

pore complex (cellular component, GO:0046930)
- BAX: part of, ISS

postsynaptic density (cellular component, GO:0014069)
- MAGI2: located in, ISS
- CACNA1C: located in, ISS PMID:8392192
- CRIPT: located in, ISS

postsynaptic density membrane (cellular component, GO:0098839)
- CACNA1C: located in, ISS

postsynaptic membrane (cellular component, GO:0045211)
- DAG1: located in, ISS
- Trpv1: located in, ISS
- KCND2: located in, ISS

potassium channel complex (cellular component, GO:0034705)
- KCNA5: part of, ISS
- KCNK1: part of, ISS
- KCNAB1: part of, ISS

presynaptic active zone (cellular component, GO:0048786)
- DAO: located in, ISS

presynaptic membrane (cellular component, GO:0042734)
- GABRR1: is active in, IDA (part of glutamatergic synapse; part of retina) PMID:9624589
- ATP2B1: located in, ISS
- GRIN2D: is active in, IDA (part of glutamatergic synapse; part of retina) PMID:9174077
- KCNA2: located in, ISS

protein N-acetylglucosaminyltransferase complex (cellular component, GO:0017122)
- OGT: part of, IDA PMID:2137449

protein phosphatase 4 complex (cellular component, GO:0030289)
- PPP4R2: part of, ISS

protein phosphatase type 1 complex (cellular component, GO:0000164)
- PPP1CA: part of, IDA PMID:11564868; part of, IDA PMID:10807923
- PPP1R3A (Protein phosphatase 1 regulatory subunit 3A): part of, IDA PMID:10807923
- PPP1R2 (Protein phosphatase inhibitor 2): part of, IMP PMID:10807923

protein phosphatase type 2A complex (cellular component, GO:0000159)
- PPP2R5C: part of, ISS
- PPP2R2A (Serine/threonine-protein phosphatase 2A 55 kDa regulatory subunit B alpha isoform): part of, ISS
- PTPA: part of, ISS

protein-containing complex (cellular component, GO:0032991)
- SOD1: part of, ISS
- PPM1F: part of, ISS
- CAPN3: part of, ISS
- PPIB (Peptidyl-prolyl cis-trans isomerase): part of, ISS
- ACTB: part of, ISS
- ALB (Albumin): part of, ISS
- Q6PVU4: part of, ISS
- CRYAB: part of, ISS
- CRTAP (Cartilage-associated protein): part of, ISS

proton-transporting ATP synthase complex (cellular component, GO:0045259)
- MT-ATP8 (ATP synthase F(0) complex subunit 8): part of, ISS
- MT-ATP6 (ATP synthase F(0) complex subunit a): part of, ISS

pseudopodium (cellular component, GO:0031143)
- RAB25: located in, ISS
- F2RL1 (G-protein coupled receptors family 1 profile domain-containing protein): located in, ISS

recycling endosome (cellular component, GO:0055037)
- ABCB11: located in, ISS
- APP: located in, ISS
- KCNK1: located in, ISS
- RAB11A: located in, ISS
- MLC1: located in, ISS
- CLCN3: located in, ISS

recycling endosome membrane (cellular component, GO:0055038)
- ABCB11: located in, ISS
- ATP11B: located in, ISS
- SLC9A3: located in, ISS
- SORL1: located in, ISS
- CFTR: located in, ISS
- RAB11A: located in, ISS
- SLC26A7: located in, ISS
- SLC1A1: located in, ISS

respiratory chain complex I (cellular component, GO:0045271)
- MT-ND4L: part of, ISS

respiratory chain complex IV (cellular component, GO:0045277)
- MT-CO2: part of, ISS
- MT-CO1: part of, ISS
- MT-CO3: part of, ISS

ribonucleoprotein complex (cellular component, GO:1990904)
- HNRNPK: part of, ISS
- YBX1: part of, ISS

rough endoplasmic reticulum (cellular component, GO:0005791)
- RPS21: located in, ISS
- PKM: located in, ISS
- MYOC: located in, ISS
- RPL6: located in, ISS
- RPS23: located in, ISS
- RPS29: located in, ISS
- RPL27: located in, ISS
- RPS26: located in, ISS
- RPS28: located in, ISS
- RPL18: located in, ISS
- Q9N2C2: located in, ISS

ruffle (cellular component, GO:0001726)
- PODXL: located in, ISS
- ROCK1: located in, ISS

ruffle membrane (cellular component, GO:0032587)
- AIF1: colocalizes with, ISS

ryanodine receptor complex (cellular component, GO:1990425)
- FKBP1A: part of, IDA PMID:27468892; part of, IDA PMID:1374404
- RYR3: part of, IPI PMID:11353864
- RYR1: part of, IDA PMID:27662087; part of, IPI PMID:2550460; part of, IDA PMID:12620094

sarcolemma (cellular component, GO:0042383)
- CACNG1: located in, IDA PMID:12409298
- CACNA1C: located in, IDA PMID:22928916; located in, IMP PMID:23145875
- KCND2: located in, ISS
- SLC2A5: located in, ISS
- ACTN1: located in, ISS
- TRIM72: located in, ISS

sarcomere (cellular component, GO:0030017)
- NEB (SH3 domain-containing protein): located in, IDA (part of psoas major muscle; part of extensor digitorum longus; part of gastrocnemius; part of diaphragm; part of tibialis anterior) PMID:19254544
- MYH7: located in, ISS
- TMOD1 (Tropomodulin 1): located in, IDA (part of psoas major muscle; part of extensor digitorum longus; part of gastrocnemius; part of diaphragm; part of tibialis anterior) PMID:19254544

sarcoplasm (cellular component, GO:0016528)
- SPOCK1: located in, ISS
- MB (Myoglobin): located in, ISS

sarcoplasmic reticulum (cellular component, GO:0016529)
- FKBP1A: located in, IDA PMID:27468892
- CASQ2 (Calsequestrin-2): located in, IDA PMID:4472093
- PGM1 (Phosphoglucomutase-1): colocalizes with, IDA PMID:1328221
- SRL (Sarcalumenin): is active in, IDA PMID:2762314
- ATP2A1: located in, IDA PMID:2993904; located in, IDA PMID:9575189; located in, IDA PMID:11438520
- SLN: located in, IDA PMID:9575189; located in, ISS
- RYR1: located in, IDA PMID:18713863; located in, IDA PMID:11274202
- CALR: located in, IDA PMID:4472093
- CASQ1: located in, ISS; located in, IDA PMID:4472093; located in, IDA PMID:6725251

sarcoplasmic reticulum lumen (cellular component, GO:0033018)
- HSP90B1: located in, ISS
- SRL: located in, EXP PMID:2521635; located in, EXP PMID:2762314
- CALU: located in, EXP PMID:16527250
- CALR: located in, ISS
- CASQ1: located in, IDA PMID:22170046; located in, EXP PMID:15731387; located in, EXP PMID:19230141

sarcoplasmic reticulum membrane (cellular component, GO:0033017)
- FKBP1A: located in, EXP PMID:27468892; located in, EXP PMID:1374404
- RYR3: is active in, IDA PMID:18713863; located in, IDA PMID:10358090; located in, IPI PMID:10358090
- JPH2: located in, ISS
- TMEM109: located in, IDA PMID:21381722
- RYR2: is active in, IDA PMID:18713863
- PLN: located in, ISS
- SRL: located in, EXP PMID:2521635; located in, EXP PMID:2762314
- ATP2A1: located in, IDA PMID:29081402; located in, EXP PMID:11438520; located in, EXP PMID:8117720
- ATP2A2: located in, ISS
- TMEM38A: located in, IDA PMID:17611541
- SLN: located in, EXP PMID:1416990; located in, ISS; located in, EXP PMID:23362265
- RYR1: located in, IDA PMID:25517095; located in, IDA PMID:27468892; located in, EXP PMID:27662087
- Ryanodine 1 complex: located in, IPI PMID:25517095
- Ryanodine 3 complex: located in, IPI PMID:10358090

secretory IgA immunoglobulin complex (cellular component, GO:0071751)
- PIGR: part of, ISS
- JCHAIN: part of, ISS

secretory granule (cellular component, GO:0030141)
- VEGFA: located in, ISS

secretory granule membrane (cellular component, GO:0030667)
- TMED10: located in, ISS

signaling receptor complex (cellular component, GO:0043235)
- RAMP2: part of, ISS

site of DNA damage (cellular component, GO:0090734)
- CUL5: located in, ISS

site of double-strand break (cellular component, GO:0035861)
- RAD51: is active in, ISS
- DYNLL1: is active in, ISS

skeletal muscle myofibril (cellular component, GO:0098723)
- PYGM (Glycogen phosphorylase, muscle form): located in, IDA PMID:6245879
- ACTA1: located in, IDA PMID:15640140
- NEB: located in, IDA (part of psoas major muscle; part of extensor digitorum longus; part of gastrocnemius; part of diaphragm; part of tibialis anterior) PMID:19254544
- PPP1CB: located in, IDA PMID:6245879
- PRKACB (cAMP-dependent protein kinase catalytic subunit beta): located in, IDA PMID:6245879
- TMOD1: located in, IDA (part of psoas major muscle; part of extensor digitorum longus; part of gastrocnemius; part of diaphragm; part of tibialis anterior) PMID:19254544
- PPP1R1A (Protein phosphatase 1 regulatory subunit 1A): located in, IDA PMID:6245879
- PHKG1: located in, IDA PMID:6245879
- PPP1R2: located in, IDA PMID:6245879
- GYS1 (Glycogen [starch] synthase, muscle): located in, IDA PMID:6245879

slit diaphragm (cellular component, GO:0036057)
- MAGI2: located in, ISS
- PODXL: located in, ISS
- NPHS1: located in, ISS
- IQGAP1: located in, ISS

smooth muscle dense body (cellular component, GO:0030486)
- ACTN1: located in, ISS

sodium channel complex (cellular component, GO:0034706)
- SCNN1A: part of, ISS
- SCNN1G: part of, ISS
- SCNN1B: part of, ISS

spectrin-associated cytoskeleton (cellular component, GO:0014731)
- RHBG: located in, ISS

sperm flagellum (cellular component, GO:0036126)
- G1TDN2: located in, ISS

sperm midpiece (cellular component, GO:0097225)
- VDAC2: located in, ISS
- NHERF1: located in, ISS

sperm principal piece (cellular component, GO:0097228)
- SCNN1A: located in, ISS

spherical high-density lipoprotein particle (cellular component, GO:0034366)
- CLU: part of, ISS

spindle (cellular component, GO:0005819)
- KATNAL1: located in, ISS
- ANXA11: located in, ISS
- CSNK1A1: located in, ISS

spindle midzone (cellular component, GO:0051233)
- PKP4: located in, ISS

spindle pole (cellular component, GO:0000922)
- KATNAL1: located in, ISS
- PKP4: located in, ISS
- TPT1: located in, ISS

spliceosomal complex (cellular component, GO:0005681)
- TFIP11: part of, ISS

stress fiber (cellular component, GO:0001725)
- ACTA1: located in, ISS
- NEBL: located in, ISS
- GAS2L2: colocalizes with, ISS
- ACTN1: located in, ISS

striated muscle thin filament (cellular component, GO:0005865)
- ACTA1: located in, ISS
- TNNT2 (Troponin T, cardiac muscle): located in, ISS

symbiont cell surface (cellular component, GO:0106139)
- C3: is active in, ISS

synapse (cellular component, GO:0045202)
- MAGI2: located in, ISS
- DAG1: located in, ISS
- MME: located in, ISS
- ALDH1A1: located in, ISS
- KCND2: located in, ISS
- ATP2B1: located in, ISS
- KCNA2: located in, EXP PMID:11149959

synaptic membrane (cellular component, GO:0097060)
- KCNK1: located in, ISS

synaptic vesicle (cellular component, GO:0008021)
- MT3: located in, ISS
- MME: located in, ISS
- CLN3: located in, ISS

synaptic vesicle membrane (cellular component, GO:0030672)
- ATP2B1: located in, ISS

terminal cisterna (cellular component, GO:0014802)
- FKBP1A: located in, IDA PMID:9857007; located in, IDA (part of skeletal muscle tissue) PMID:9857007; located in, IDA PMID:1374404
- RYR1: located in, IDA (part of skeletal muscle tissue) PMID:9857007; located in, IDA PMID:9857007; located in, IDA PMID:1374404
- CASQ2: located in, IDA (part of skeletal muscle tissue) PMID:9857007
- FKBP1B: located in, IDA (part of skeletal muscle tissue) PMID:9857007; located in, IDA PMID:9857007

terminal web (cellular component, GO:1990357)
- ACTN1: located in, ISS

trans-Golgi network (cellular component, GO:0005802)
- OSBP: located in, ISS
- ARL1: located in, ISS
- CLN3: located in, ISS

trans-Golgi network membrane (cellular component, GO:0032588)
- RAB11A: located in, ISS

trans-Golgi network transport vesicle (cellular component, GO:0030140)
- TMED10: located in, ISS

troponin complex (cellular component, GO:0005861)
- TNNT2: part of, ISS

vacuolar proton-transporting V-type ATPase, V1 domain (cellular component, GO:0000221)
- ATP6V1D: part of, ISS

very-low-density lipoprotein particle (cellular component, GO:0034361)
- APOE: part of, IDA PMID:9211985

vesicle membrane (cellular component, GO:0012506)
- ACP3: located in, ISS (part of growth cone; part of spinal cord; part of sensory neuron of dorsal root ganglion; part of pain receptor cell)
- CLCN3: located in, ISS

voltage-gated calcium channel complex (cellular component, GO:0005891)
- CACNA1A: part of, IDA PMID:1849233
- CACNA1C: part of, ISS PMID:8392192
- CACNA1B: part of, IDA PMID:16049174

voltage-gated potassium channel complex (cellular component, GO:0008076)
- KCNB1: part of, ISS
- KCNB2: part of, ISS
- KCNA5: part of, ISS
- KCND2: part of, ISS
- KCNE2: colocalizes with, ISS
- KCNE1: colocalizes with, ISS
- KCNA2: part of, ISS

voltage-gated sodium channel complex (cellular component, GO:0001518)
- SCN1B: part of, ISS

zonula adherens (cellular component, GO:0005915)
- ACTN1: located in, ISS

zymogen granule (cellular component, GO:0042588)
- DNASE1: located in, ISS

zymogen granule membrane (cellular component, GO:0042589)
- Dmbt1: located in, ISS

(2S)-2-aminobutanoate:2-oxoglutarate transaminase activity (molecular function, GO:0120554)
- GOT1 (Aspartate aminotransferase, cytoplasmic): enables, ISS

(R)-carnitine transmembrane transporter activity (molecular function, GO:1901235)
- SLC22A1: enables, ISS

1,4-alpha-oligoglucan phosphorylase activity (molecular function, GO:0004645)
- PYGM: enables, ISS

1-alkyl-2-acetylglycerophosphocholine esterase activity (molecular function, GO:0003847)
- LCAT: enables, ISS

11-beta-hydroxysteroid dehydrogenase (NADP+) activity (molecular function, GO:0070524)
- HSD11B1 (11-beta-hydroxysteroid dehydrogenase 1): enables, IDA PMID:7836463

11-cis retinal binding (molecular function, GO:0005502)
- RHO: enables, ISS

13-lipoxin reductase activity (molecular function, GO:0036185)
- PTGR1: enables, ISS

15-hydroxyprostaglandin dehydrogenase (NADP+) activity (molecular function, GO:0047021)
- CBR1: enables, ISS

15-hydroxyprostaglandin-D dehydrogenase (NADP+) activity (molecular function, GO:0047020)
- CBR1: enables, ISS

15-oxoprostaglandin 13-reductase [NAD(P)+] activity (molecular function, GO:0047522)
- PTGR1: enables, ISS

2 iron, 2 sulfur cluster binding (molecular function, GO:0051537)
- AOX1: enables, ISS

2-alkenal reductase (NADPH) activity (molecular function, GO:0035798)
- PTGR1: enables, ISS

24S-hydroxycholesterol 7-alpha-hydroxylase activity (molecular function, GO:0033782)
- CYP7A1: enables, ISS

3',5'-cGMP-stimulated cyclic-nucleotide phosphodiesterase activity (molecular function, GO:0004118)
- PDE2A: enables, ISS

3',5'-cyclic-AMP phosphodiesterase activity (molecular function, GO:0004115)
- PDE2A: enables, ISS

3',5'-cyclic-GMP phosphodiesterase activity (molecular function, GO:0047555)
- PDE2A: enables, ISS

3-deoxyglucosone dehydrogenase (NAD+) activity (molecular function, GO:0106373)
- ALDH1A1: enables, ISS

3-hydroxyisobutyrate dehydrogenase activity (molecular function, GO:0008442)
- HIBADH (3-hydroxyisobutyrate dehydrogenase): enables, ISS

3alpha,7alpha,12alpha-trihydroxy-5beta-cholestanoyl-CoA 24-hydroxylase activity (molecular function, GO:0033791)
- ACOX2: enables, IDA PMID:9218493

4 iron, 4 sulfur cluster binding (molecular function, GO:0051539)
- ACO1: enables, ISS

5'-nucleotidase activity (molecular function, GO:0008253)
- ACP3: enables, ISS

5-formyltetrahydrofolate cyclo-ligase activity (molecular function, GO:0030272)
- MTHFS (5-formyltetrahydrofolate cyclo-ligase): enables, ISS

6-phosphofructokinase activity (molecular function, GO:0003872)
- PFKM (ATP-dependent 6-phosphofructokinase, muscle type): enables, IDA PMID:3038892; enables, IDA PMID:18632794
- PFKP (ATP-dependent 6-phosphofructokinase, platelet type): enables, IDA PMID:18632794

6-phosphogluconolactonase activity (molecular function, GO:0017057)
- H6PD: enables, ISS

7-beta-hydroxysteroid dehydrogenase (NADP+) activity (molecular function, GO:0047022)
- HSD11B2 (11-beta-hydroxysteroid dehydrogenase type 2): enables, ISS (has input 7beta-hydroxycholesterol; has output 7-ketocholesterol; part of positive regulation of smoothened signaling pathway)

A-type (transient outward) potassium channel activity (molecular function, GO:0005250)
- KCND2: enables, ISS
- KCND3: enables, IDA PMID:12122138

A2-type glycerophospholipase activity (molecular function, GO:0004623)
- PNPLA8: enables, ISS
- PLA2G4A: enables, ISS
- PLB1: enables, IDA PMID:8509424
- PLA2G1B: enables, ISS
- PLA2G2A: enables, ISS

ABC-type bile acid transporter activity (molecular function, GO:0015432)
- ABCB11: enables, ISS

ABC-type glutathione S-conjugate transporter activity (molecular function, GO:0015431)
- ABCC2: enables, IMP PMID:9614209

ABC-type xenobiotic transporter activity (molecular function, GO:0008559)
- ABCB11: enables, ISS
- ABCC2: enables, ISS

ADP binding (molecular function, GO:0043531)
- NOD2: enables, IDA PMID:27283905

ADP:phosphate antiporter activity (molecular function, GO:0140988)
- SLC25A24: enables, ISS

AMP binding (molecular function, GO:0016208)
- FBP1: enables, ISS
- HCN4: enables, IDA PMID:34166608

AMP deaminase activity (molecular function, GO:0003876)
- AMPD1 (AMP deaminase 1): enables, EXP PMID:9114497; enables, ISS

AMP kinase activity (molecular function, GO:0004017)
- AK1: enables, ISS
- AK6: enables, ISS

ATP binding (molecular function, GO:0005524)
- Trpv1: enables, ISS
- PRKACB: enables, IDA PMID:10807923
- MYO1B: enables, ISS
- ATP2A1: enables, IDA PMID:11438520
- HSP90AA1: enables, ISS
- SLC12A4: enables, ISS
- STK17A (Serine/threonine-protein kinase 17A): enables, ISS
- RYR1: enables, IDA PMID:27662087; enables, IDA PMID:12620094
- EIF2B2: enables, ISS
- P02562: enables, IDA PMID:16179973
- PTPA: enables, ISS
